Brachytarsomys albicauda: curated Gene Ontology annotations
Source: UniProt-GOA
Evidence codes: ISS sequence or structural similarity

mitochondrial inner membrane (cellular component, GO:0005743)
- MT-CYB (Cytochrome b): located in, ISS
